Set: insular cortex
Species: Mus musculus (genes given as human orthologs)
Database: Harmonizome dataset Allen Brain Atlas Adult Mouse Brain Tissue Gene Expression Profiles
Description: The insula is a portion of the cerebral cortex that is not visible until the margins of the lateral sulcus are opened up, or, as in this case, removed. The insular cortex is roughly triangular. Originally part of the superficial cortex, in higher mammals it became submerged beneath the expanding cortex around it, thereby remaining relatively close to the basal ganglia of the hemisphere. Complete submergence of the insular cortex is a feature of the human brain and is not found even in other primates. (BRENDA Tissue and Enzyme Source Ontology, BTO_0001105)
Set type: tissue
Association: gene-tissue associations by differential expression of gene across tissues
Measurement: gene expression by in situ hybridization

High expression (248):
ZNF830 INTS7 FBXO42 CYTIP FBXO22 SPPL2C POLR2K BNIP3 GSDMA KLK5 GPATCH1 SIRPA THY1 SEL1L KLHL31 SNX18 SRR HACE1 FYRD1 VPS8 SEC63 PPP2CB PON3 NNMT GBP5
PSMD8 ACTN4 ACTR2 DISC1 PDGFA RMND5B SAMD4B RAB12 LRRIQ1 KCTD11 HILPDA CYB5A DHRS3 DOLPP1 WSB2 C10orf62 DKK2 SGTB EHBP1 SAPCD2 TFEC TRAF4 GPR162 BRAP LRRC66
JAZF1 ANKRA2 CNOT7 ADAM10 TNNC1 ZNF697 CCKBR CHD5 NQO1 HSP90AB1 LOC102723545 C2orf69 PDSS2 OLFM1 APOM MICU1 PRKCB HOXD13 LARS1 PPFIA3 AGA CASK MMADHC UTP25 ECD
CACNB1 PRKCI CCDC73 ACER1 PRSS12 SNAP25 KLF10 OR7C1 B4GALT6 PKDREJ KIAA0319 TMEM120B MMP16 TPPP2 PADI1 FBXO45 FAM171A2 PPP3R1 CHRND FHL2 LRRC57 CLEC10A PRR14 CTNNA2 PROKR1
MYL4 SLC39A10 JMJD4 FGFR1OP2 TSPEAR MAT2B SOX18 COL20A1 DOCK3 PIK3R1 SCUBE1 TLX2 LAMB3 CDYL2 TRIM45 FUT1 PDIA5 CCDC175 PCNX2 KLC1 MTPN PEX5 SCYL3 OR10S1 ADCY2
CDH10 RAB1A GNB4 GIPR G2E3 GRIA3 EXTL1 PRSS16 CHIT1 BMP1 HSPA1L ADAD1 OR10P1 TMEM247 FANCG BLM AMBP C1orf185 TYROBP MYRIP POLR2E SORBS2 NANOS2 PPP1R3C ACP3
POMK COMMD4 CYCS OR8D4 FAT3 AP5M1 RMND1 PADI3 LAPTM5 CYP2C9 RAD52 SLC6A19 ZNHIT2 ADORA2B YPEL3 TCF23 XKR7 BRK1 GRPR ZNF778 MAST3 EGLN3 RUFY4 PSRC1 CELA2A
CCNG2 DKKL1 PCSK2 IRF5 DUSP23 RAB5A OTC UBE2C NEXN FAM110D LRRC30 GNG2 PRKAG1 ZNF148 IPO7 PPID CIB1 PDIA3 PACS1 PPP4R2 WNT11 GNAI1 DUT NOL4 FRZB
PCLO ODAPH FBXO48 FNTB ST14 EVC2 TMC2 RTN3 PRPF39 KISS1 NAA16 NDFIP2 EFHD2 IL17A GMEB1 TRPV2 VOPP1 NGEF DIABLO MICAL1 MUC20 PCIF1 SLC30A4 RECQL4 GNB1
OTUD6A IL5RA SLC4A11 MCEE KCNT2 FGL1 XRCC6 MALSU1 SH3GL3 METTL13 AP3S1 SLC35G6 GFRA2 DPY19L1 MYCT1 PFKL PAK5 NVL STX1A PCLAF TSPAN5 STIM2 SLITRK1

Low expression (493):
SNTB1, MTM1, METTL21C, MEX3C, PARD6G, GPHA2, LGALS2, CNOT6, TMPRSS11F, ZCRB1, MAPK15, ITGA2, ZDHHC12, VSIG10, CHRM5, WBP2NL, TAS2R60, PARP2, MICB, TBC1D25, VWCE, TYW5, WDR72, PLA2R1, IBA57,
SKIDA1, MROH7, UNC13C, DNAH8, SERPIND1, GLI3, SPTSSB, RGR, HORMAD1, ODF1, STPG4, TEX26, SP1, ERICH6B, C16orf54, TPCN2, DIS3, MSS51, ELF2, IFT70B, GNRHR, SLC4A9, MKI67, MYL9, ADAMTS1,
KCNJ16, PREX2, TEX11, SBK3, PLEKHG2, CAPRIN2, ISCA2, PIGH, MAGEH1, SLC15A5, ODAD1, CALHM4, PCSK4, CECR2, TUBE1, LRIG1, WDR31, TTC38, SGCG, OR4N5, NR1H3, SHD, TESPA1, CLPSL2, OR6S1,
FAM221A, IGF2, APEH, ATAD5, IZUMO1, ATP7B, OR51S1, TRIM56, CPT1A, BCAN, OR7C2, FNDC8, ADGRF4, TTK, HOXD10, MTRF1L, RPGR, VPS35L, TXNRD1, DLEC1, SLC38A4, KLF2, LRAT, P2RX6, BCAS1,
MTHFD1, PCNX3, NOL7, RPS15A, DYDC1, ZFYVE26, FBXL13, C8orf74, FOXL1, NINL, B3GNT5, CCDC146, SPINK8, TMPRSS12, MRGPRX4, HOXC9, TIE1, NRF1, PTGER1, ZFP30, RFT1, MC3R, DAAM2, CTRC, GLIS3,
ZNF688, MOGAT1, WNT2B, ILDR1, CP, NOTCH3, DNAJB13, TRIM42, MAP3K21, ARL9, RGS16, ATP13A4, UQCRFS1, TMEM225, LGI4, ZNF726, TRIM28, G6PD, PKD2L1, ENPEP, MIER1, C16orf95, WFDC9, FAM162B, CFD,
AGTR2, PBLD, TAF4B, GJB6, ATP13A5, SLC2A1, PRR18, SLC6A12, RPUSD4, AMY2B, IGSF10, CCND3, OR14J1, USP40, TSPAN6, SRCAP, TEAD1, GJD4, KRTDAP, DMP1, ARHGAP12, FAM170B, DKK4, TPH2, DDX55,
MMP15, ADAP2, C1QL2, HYCC2, ABCA13, SUV39H2, LVRN, MCM8, COL4A5, CCDC34, SPMIP10, ZNF502, EXD1, CASQ2, MXRA8, LYPD4, GABRA2, HTR4, CRYGN, RARRES2, SMC1A, PTGDS, ABAT, PRRG4, RANBP6,
SURF6, HYAL4, CCDC18, UBN2, GRB10, ZNF267, RPL3L, GLP1R, ADAMTS13, LHX4, PDE6C, TAS2R1, HECA, KRT14, ZNF423, NOTCH2, SLC25A34, PELO, UBXN7, PCOLCE, MSTO1, SLC2A4, PIDD1, TMEM190, ZSWIM2,
EZR, GLUL, VMO1, SLC24A5, LMTK1, CENPI, P3H2, GSDMD, RPL14, OR3A3, SLC9B2, SNX22, ZNF566, CEPT1, CDHR4, MYOM3, LY86, NDUFS8, STK36, FOXD4, LMX1B, CREBL2, PLCB2, ADAM11, CLIC6,
SUOX, JUNB, NOXRED1, MGP, SH2D6, CHRNA9, DSG3, HEATR6, MICALL2, FBXO24, AFP, TSPAN8, LRRC34, PTCHD3, AMIGO2, CIDEB, LPXN, CREB3L1, P4HB, AHCYL2, DSCAM, NDRG2, AMTN, AGTRAP, C5,
ACBD7, CDH3, KRT81, LOC101928991, GSX2, CHD7, STX18, AFM, TPD52L3, IMMP2L, SCRIB, PHLDB2, PPP2R5D, LGALS3BP, EIF1B, IQSEC1, DPYSL3, SGMS1, CCDC61, RASGRP3, UCK1, NUP37, RPL19, NR1H4, KCNA10,
AAMDC, HIGD1A, LYZ, JUN, HYLS1, RINL, DCN, CLK1, ACTR5, PTRHD1, MRAP2, GJA1, POLD4, PRDX1, ERCC6L2, PDLIM2, STMND1, PHKG1, TMEM43, FAM181B, CFL2, KCNN3, MAPK3, BPIFC, MAD2L1,
CFTR, S100A16, CSF1, DSP, OR9A2, HACD4, ADCYAP1R1, TVP23A, FLNA, OSBPL7, METTL21A, RNF13, TXLNG, TAS2R16, MUSTN1, NXT2, ATP5MC1, BCAM, VSIG8, UBA1, OR11A1, FES, ZC3H12C, SLC25A39, PBRM1,
RAC3, RMC1, ODF2L, KBTBD2, PCNX4, ELOF1, PCDH9, ADGRE5, UNC5B, DOCK6, TIMP3, PACSIN2, OR51E1, MAGEL2, PCBP4, GFAP, P2RY1, MED18, GPR37L1, TRMU, KCTD5, ERI2, LRPPRC, TMEM80, HMGA1,
OR1N2, SPAG8, ELOVL6, FANCC, CLDND2, CLCN7, ELK4, DNAH11, GABARAP, LAPTM4A, STAT4, ZCCHC7, PHF20, PGGT1B, PMP22, TMBIM1, MRPS15, HNRNPH3, MSX1, SNRNP25, ADGRV1, GSN, MAJIN, CLU, CERS2,
PACS2, SAXO6, INO80D, MPI, PLA2G7, VGLL1, STARD13, HCRTR1, DPYSL5, PPP1R27, CEP112, DNAH5, LRRC3C, GLI2, ISYNA1, SPARC, SLC29A4, GHR, SLC25A17, SEMA4G, GTPBP10, PANK4, DNPEP, MAGED2, CD151,
JPT2, STK33, SELENOP, ADAMTS6, MTERF3, TIFA, TTC4, ANO6, GLI1, RPS11, SLC23A3, ACADL, LDLR, ALDOC, LRRC63, ATP11A, CD69, MAP3K4, UBL4B, ANKRD44, DLK1, S100A13, RAB8A, CRTC3, CES4A,
NBR1, TEKTL1, SEC31B, SERINC5, RNASET2, GMNC, FBXO41, ECE2, RCAN3, EDN1, C1orf50, ITGA3, ABCA2, TIMP4, ST8SIA4, NAGLU, CD36, GNA13, TIMM21, RPL17, TICRR, HCN4, FZD8, OR51B6, SLC10A4,
VEGFA, SCN7A, QKI, LY6G6D, ATP1A2, MKRN3, CMTM8, SNAPIN, MAST1, SH3BGRL2, MLANA, DNAJC11, MED8, SLC18A1, TATDN2, CRISP2, TTYH2, TENT4B
